Relations of Saccharomyces cerevisiae CWC25 in curated interaction databases, through Pathway Commons

CWC25 interacts with CCR4 (BioGRID) [PMID 29158339]; CDC40 (IntAct) [PMID 14690591]; CWC22 (IntAct) [PMID 14690591]; ECM2 (IntAct) [PMID 14690591]; ISY1 (IntAct) [PMID 14690591]; PKP2 (BioGRID) [PMID 16319894]; PRP19 (IntAct/BioGRID) [PMID 11884590, 14690591]; PTK2 (BioGRID) [PMID 16319894]; SNX4 (IntAct) [PMID 14690591]; SSA1 (IntAct) [PMID 19536198]; SYF2 (IntAct) [PMID 14690591]; TPK1 (BioGRID) [PMID 16319894].
CWC25 is in a complex with BUD13 (IntAct) [PMID 14681455, 23742842]; BUD31 (IntAct) [PMID 14681455, 23742842]; CDC40 (IntAct) [PMID 14681455, 23742842]; CWC15 (IntAct) [PMID 14681455, 23742842]; CWC22 (IntAct) [PMID 14681455, 23742842]; CWC27 (IntAct) [PMID 14681455, 23742842]; ECM2 (IntAct) [PMID 14681455, 23742842]; ISY1 (IntAct) [PMID 14681455, 23742842]; MSL1 (IntAct) [PMID 14681455, 23742842]; PRP19 (IntAct) [PMID 14681455, 23742842]; SLU7 (IntAct) [PMID 14681455, 23742842]; SPP2 (IntAct) [PMID 14681455, 23742842]; SYF2 (IntAct) [PMID 14681455, 23742842].